regulation of zinc ion transport
Candida dubliniensis CD36, Gene Ontology annotations

Any process that modulates the frequency, rate or extent of the directed movement of zinc ions (Zn2+) into, out of or within a cell, or between cells, by means of some agent such as a transporter or pore.

Identifier: GO:0071579
Parent terms: is a regulation of metal ion transport
Regulates: regulates zinc ion transport
Aspect: biological process
Evidence codes: IMP mutant phenotype

Genes annotated directly (1):
- CSR1 (Csr1p): acts upstream of or within, IMP PMID:26002718
